Organism: Mus musculus
Source: miEAA, GO Annotations indirect mature

microRNAs (7):
mmu-let-7b-5p, mmu-miR-141-3p, mmu-miR-15a-5p, mmu-miR-181a-5p, mmu-miR-200a-3p, mmu-miR-26a-5p, mmu-miR-340-5p

microRNA set: monosaccharide transmembrane transport (GO:0015749)
